# Beemer-Langer syndrome

Organism: Homo sapiens
Source: GenCC gene-disease validity submissions

Genes (1):
- IFT80 (intraflagellar transport 80): supportive (autosomal recessive, Orphanet) PMID:30767363

Identifier: MONDO:0010024
